Organism: Homo sapiens
Source: ChEA3 tissue library, breast
Content: genes co-expressed with the factor in samples of this tissue

Co-expressed genes (300):
ZNF28 ZNF525 NSUN3 ZNF816 ZNF845 ZNF253 INIP PHLPP2 MFSD8 ORC2 ZNF772 FNDC7 DRGX ZNF701 RP11-705C15.2 ZNF85 ZNF250 RP11-506B6.7 ZNF100 METTL2A ZNF761 LCA5L ZNF14 ZNF726 MCM9
PTPN4 ZNF799 AC114812.9 FUT1 GTPBP10 MGAT4EP LNX2 CD160 MCM10 TNKS2 SEC11A ZNF681 TRMT2B POLR2D ALOX15 SLC30A5 PEX13 PTPN3 IL23R STX17 SP4 TBC1D30 CCDC186 ZNF614 DTD2
RP11-120J4.1 GTPBP8 GNL3L GSTCD RIOK2 HELQ ZNF805 FZD3 TMEM184C UBXN7 FIRRM CTD-2331H12.8 VPS33A PMS2 TBC1D31 ZNF616 ZNF878 SUGT1P3 SLC25A15P4 KICS2 BRI3BP ZNF143 DLEU1 SAMD15 FAM91A1
ENPP6 GSKIP CAND1 HUNK RP5-961K14.2 RNASEL WDR5B NR5A2 FUNDC2 AL358852.1 LIN54 CTD-2245F17.3 PPAT NAP1L6P RP11-480I12.9 KLHL28 MAGEB6 PLCXD2 CTD-2192J16.17 TCP11L2 PHTF1 CTA-242H14.1 PLD6 NOA1 SIX4
ATMIN PANK1 ATF7IP2 OR9H1 TRIM60P16 TRPM7 TBK1 RP11-290L1.4 RP11-950K24.2 ZNF619 TYW2 HSCB USP46 ZNF550 ANKRD18EP SLC22A20P AC073135.3 ECD MPHOSPH9 SPIN2B MPZL3 ZNF254 KRT18P7 ZNF260 CMTR2
ZNF267 GPR139 AC136289.1 RP5-1198O20.5 AC011742.3 ZNF12 KCTD18 RCL1 POLR3KP1 EXOC6 RP11-812I20.2 RNF139 ZNF184 RP1-228P16.1 G2E3 RP11-270F18.2 NBPF1 FRG2B KRT18P33 ATP6V1G1P7 AC019084.7 TBPL2 FANCF OR7E33P DEPDC4
TAS2R43 SPIN2A SPPL2A FBXW11 PUS10 AC026248.1 RBAK TTC8 UPRT ZNF321P GOSR1 CTD-2666L21.2 ADAT1 GAB4 VPS33B AC007395.4 YIPF6 RP11-79M21.3 TRA2A CDC40 ZNF708 AP1G1 DBR1 RP4-612B18.1 DNAJC22
PTP4A1P7 SDHAP3 ZNF623 RP11-79P5.10 ZNF252P AIMP1P1 PDIK1L RAB22A ZNF725P NRBF2P5 TRMO AC009060.2 MRPL50P1 RP5-935K16.2 USP37 RP11-170L3.7 RBPMS2P1 RNGTTP1 NBPF3 GNAI3 NDUFA5P9 RP11-688D15.2 AK4P4 CLUHP10 XXBAC-BPG13B8.11
RP11-193H5.9 AE000659.41 ZNF564 MAS1LP1 TRAV15 NUP35 NKAPP1 CSNK1A1P3 RP11-673D15.8 TTC16 AKR1B1P8 ZNF847P AC004854.5 RIPK3 GSPT1 RPS7P9 OR9I3P OR56A4 AP000641.1 HAMP LMNTD1 ARID2 ZFP30 ZNF484 DHRS4
RPL21P122 AC079448.1 FRG2EP PIGA DNAJA1P6 CT476828.11 CT476828.22 PNLIP HAT1 PADI6 HSPA14 RAB33B TATDN1 BOLA2P2 AL137860.1 ZBTB6 FRG2C H4C16 CDC73 RP11-193H5.7 EFL1P1 AP000936.5 FANCD2 TIMM8BP1 ESRRAP2
ZDHHC20 KRT18P51 RP4-800G7.3 GTF2E1 RP11-486A14.1 PLEKHF2 FBXO42 SLC12A6 WDR20 RP4-612C19.1 THAP5 ACTR6 ZNF765 AP4E1 C5orf22 ESCO2 NAA25 SPOPL GABPB1 KRT18P37 DTWD2 TTC5 SYF2P2 FAM178B CTD-2568A17.1
IL4 ZNF443 PSMC6 ARL6IP1 STYX ZNF80 ZFP1 KRT18P6 ATAD2B RP3-509I19.1 CPSF2 KLHL8 LARP4 RP3-391O22.3 TUBA5P CTC-559E9.9 RTN3P1 SV2C CSTF1 TAF8 NCR2 RP11-616M22.10 AC012314.19 ZNF280C OTUD6B

Transcription factor: ZNF468 (zinc finger protein 468)
